Set: Forced vital capacity 20151 raw
Species: Homo sapiens
Database: Enrichr library UK Biobank GWAS v1
Set type: genes mapped to variants associated with a trait
Resource: https://www.ukbiobank.ac.uk/tag/gwas/

Genes (495):
HAO1, SPRED1, PRDM11, NBL1, GAGE1, CXCR4, DIRC3, TMEM38B, ANKS1A, EFEMP1, MRC2, BOK, TMED7, H2BC11, DNM3, NCOR1, INPP5B, SUCLG2, TRIM13, XRN2, SRPX, CEP120, PITX1, SPTBN2, ITIH6,
FAM13A, JADE2, HORMAD2, ADGRG6, CHRNB4, VGLL2, CYP1A1, RTL3, ARL17B, BAG3, SOCS5, ERC1, OTUD4, ZNF184, ZNF789, CTBP1, UPF3A, FBXO11, WIPF2, RNF32-DT, RFT1, EBF1, UTP4, SCARA3, UTRN,
PACS1, CRIM1, LEKR1, GIP, LRP5, TAOK2, PIP5K1A, MLLT10, AGR3, PLEKHB2, PHF21A, AAGAB, PARL, ASTN2, JARID2, SH3GL3, MAB21L4, SPSB1, GABPB2, ARMS2, SLC35D2, AFF3, SENP8, MYBPC3, GNS,
TES, AHI1, ZNF169, KANSL1, FKBP5, POU6F2, TSPAN3, ASPRV1, FADS2, ABT1, MYOF, AP4E1, TSPAN9, ITM2A, RREB1, PIK3C3, ARHGAP1, EYA2, NFE2L2, VPS45, LACTBL1, NYAP2, MEF2C, NRIP1, SOS2,
CAMK2B, LYZL1, DTNB, PAH, ADAMTS17, HLA-DQA1, C14orf39, KY, AHNAK, DLEU7, FER, EYA4, NIM1K, GDF5, CENPW, CAMK2G, DENND6A, RUNX2, CACFD1, NR4A2, TET2, PLEKHM1, LTBP4, LMCD1, DRAM1,
AOC1, QSOX2, BNC1, HSD17B12, TOX, WWC2, CDK6, MRAS, PDE3A, CLIC6, PKN2, HYKK, PTPDC1, CPE, PLCE1, BMP2, PXMP4, TBX5, UTP6, GATA5, PTCH1, HHIP, TLE1, ARID2, SNRNP70,
WSCD2, SKI, PATE1, KDM4B, ZMIZ1, NMNAT2, DIS3L2, ARPC2, RSRC2, TMEM114, SLC30A10, ALDH3B2, SCN4A, MAU2, COMMD4, TGFB2, SPI1, HEMK2, WWOX, H2BC13, TGFBR3, C8orf34, CSHL1, CFAP119, SATB2,
MDFIC, TBXAS1, CELF4, GSTCD, PAPPA, HMGN2, NUCLEOLIN, TLK1, HEXIM2, ZNF219, GPR19, RDH14, CCND2, SCAND3, STH, BTN1A1, SLC26A8, IGF2, PFKFB4, CATSPER4, ID4, GSDMC, TRIM26, UBR3, RSRC1,
PSTPIP1, HLX, ANKRD52, FOLH1, CENPO, SLC1A7, XRCC5, FUT5, DLG5, PRKG2, SHBG, JAG1, RALGPS2, DNASE1, CXorf66, PPIL6, ESR1, KDM2A, POLR1F, PEX2, LMNA, SIK3, SSC5D, DAG1, COPG1,
ITPR3, ZNF438, NR0B1, SIM2, PHYHIPL, HTRA1, MAP3K3, SPRY1, TSPAN6, GPC5, SUPT3H, DSE, SH3KBP1, CDC16, BTN3A2, SHOX2, PTPN1, TFE3, IGF2BP2, CD55, GHR, DLC1, MECOM, ADAMTS6, NUP160,
UQCC2, CMIP, ARL17A, ATF7, IGF2BP3, DLG1, PIEZO1, PPARD, SMAP2, C1QL1, TENT5D, ASPSCR1, ADAMTS19, ATP13A2, FBN2, MFAP2, MDM4, RYBP, WDR18, ZBTB38, NOA1, COL5A2, RTEL1, CHCHD7, ADAMTS8,
HMGA1, NYNRIN, NFIC, POP5, FGF18, TRIM71, BPGM, ZNF629, TNS1, L3MBTL3, ERGIC2, TP53, NSF, HRH4, NXF5, SLC44A2, PIGU, OR14J1, HLA-DQB1, PDIA6, SOCS2, MPHOSPH9, ADAMTSL3, ZKSCAN8, NFATC4,
PRICKLE2, ILF3, MAD1L1, TET1, NCOA6, FLT1, FAF1, HAND2, BMF, PTPN9, TANK, LOXL1, FSD2, ATAD2B, DCBLD2, DLK1, DOK7, ATP6V1C2, SLC16A9, GPC3, MYADML2, MRPS33, WNT7A, DNAJB4, SSH2,
GTF2H5, VRTN, MSRB3, ZFP1, PIP4K2B, CYP19A1, LPAR1, SLC12A2, SERPINH1, USP14, EPB41L2, SPINK2, CDC123, DCAF12L2, DNAJC27, SNX2, DEDD2, MBNL1, AP3B1, KIF1A, DAB2, FAM124B, KLHL29, BNC2, MCL1,
SLC25A21-AS1, EPB41L1, IRS1, RIN3, PLAG1, GHSR, NMBR, ADAMTS10, TGFBR2, PKDCC, ANAPC4, NSD1, SLC17A4, HMCES, FOXP1, PCGF5, CDC42BPA, CAPRIN2, ANK3, CIAO3, STC2, TSPYL2, EXD2, TNXB, TCF4,
WAC, DACH1, NFE2L1, PABIR2, GADD45G, MPPED2, NDUFS4, AXIN2, PCSK5, RXRA, FAM171B, WNT3, PRKCA, AOPEP, LAMA2, NOX4, KIAA1614, SDF2L1, BRAF, EML3, PNPLA1, GNA12, LIN28B, KCNQ1, SLC7A1,
PPP6R3, SMARCA2, SERPINA1, WNT4, NDUFS3, BLTP3A, TRA2A, USP49, TMSB15A, PNKD, MED13L, XIAP, JAZF1, DCC, ZGPAT, IGF1R, SLIT3, THBS2, ABLIM3, SMURF2, BMPR2, ENSA, BCKDHB, STN1, C2CD4A,
PARN, GET4, ADPGK, ZNF341, SKAP2, KLF11, GMDS, PDE5A, MAP2K2, WWP2, PRL, MTCL1, CDK12, TRIM27, ATP23, NUMB, MUC22, CCDC171, COL4A5, ENPP2, STAU1, POU3F4, CITED2, HELZ2, FGF10,
LCORL, HDAC9, ETS1, SLC38A2, ADD1, ARHGEF3, SCAPER, ACAN, EGR2, SMLR1, ZNF628, PLAC1, FBLN2, CFAP61, TENM4, SLC17A2, CRHR1, NAB2, TIAM2, NCR3, LRMDA, ZSWIM3, AGPAT1, SHROOM3, CNNM4,
SERPINF1, COX6A1, FOXP2, CCDC91, RAB28, PCDHA1, ZFAT, HMGA2, FMNL3, ALX1, ZSCAN2, THRAP3, FOXN2, ZNF638, MTX1, TSEN15, IGFBP4, AIF1, ELN, H6PD
